Set: PMC9886283-Table1.XLSX-target Module Dn symbol-Unnamed 11
Species: Homo sapiens
Database: Enrichr library Rummagene signatures
Study: PMC9886283
Set type: gene sets mined from supplementary tables of open-access papers
Resource: https://rummagene.com/

Labelled down (1939):
AAK1, AARS1, AASDHPPT, ABCA3, ABCA6, ABCE1, ABCF2, ABCF2-H2BK1, ABCF3, ABHD14A, ABHD17A, ABL1, ACADSB, ACADVL, ACAN, ACAT2, ACLY, ACO1, ACOT9, ACP3, ACSM5, ACTB, ACTC1, ACTL6A, ACTN1,
ACTR2, ACYP2, ADAM9, ADAMTS1, ADAMTS6, ADAMTSL2, ADAMTSL3, ADARB2, ADCY1, ADCY8, ADGRG1, ADH5, ADI1, ADM, ADNP, ADO, ADSS2, AFF4, AFG3L2, AGO2, AGPAT2, AGT, AHCYL1, AJAP1, AK2,
AK4, AK4P3, AKAP6, AKAP9, AKR1A1, AKR7A2, AKR7A3, AKR7L, AKT1, ALAS1, ALCAM, ALDH1B1, ALDH3A2, ALDH7A1, AMD1, AMDHD2, AMIGO2, AMPD2, ANAPC2, ANKLE2, ANKMY2, ANKRA2, ANKZF1, ANO10, ANP32B,
ANP32E, ANXA2, ANXA2P2, ANXA4, ANXA5, ANXA7, AP1G2, AP3B1, AP3B2, AP5Z1, APEX1, APIP, APOL6, APP, AQP7, AQP7B, AQP7P3, ARAP1, ARFGAP1, ARFIP2, ARHGAP1, ARHGAP17, ARHGDIB, ARHGEF11, ARHGEF2,
ARID4A, ARL2, ARL3, ARL6IP1, ARL6IP4, ARNT2, ARPC1A, ARPC4, ARPP19, ARRB1, ARSA, ASAP2, ASCC3, ASF1B, ASPH, ASPM, ASS1, ATF1, ATF3, ATF5, ATF6, ATF6B, ATG9A, ATMIN, ATN1,
ATOSB, ATP11B, ATP13A2, ATP1B1, ATP2B2, ATP2B4, ATP5F1D, ATP5F1E, ATP5F1EP2, ATP5MC2, ATP5ME, ATP6AP2, ATP6V0B, ATP6V0D1, ATP6V1C1, ATP6V1D, ATP6V1E1, ATPAF2, ATR, ATRX, ATXN7L3B, AURKA, AURKB, AXL, B3GALT2,
B3GALT4, B3GNT3, B4GALT6, B4GAT1, BABAM1, BACE2, BAD, BAG3, BAK1, BASP1, BAX, BAZ1A, BBLN, BCAM, BCAR3, BCL10, BCL2L10, BCL7B, BCS1L, BDH1, BEAN1, BECN1, BEND5, BEX4, BGN,
BIRC5, BLCAP, BLM, BLMH, BLVRA, BNC1, BNIP3, BNIP3L, BPGM, BRCA1, BRCC3, BRSK2, BTG2, BUB1, BUB1B, BUD31, BYSL, C1QBP, C1QTNF1, C2CD5, C3, CA11, CAB39, CACFD1, CACNA1C,
CACNB3, CALML3, CALU, CALY, CAMK2N1, CAMSAP2, CANT1, CAPG, CAPN2, CAPN5, CAPNS1, CASC3, CASP4, CASP5, CASP7, CASS4, CAST, CAV1, CBFB, CBLB, CBR1, CBX1, CBX3, CBX5, CCDC28A,
CCDC28B, CCDC51, CCDC68, CCDC86, CCDC92, CCDC93, CCL4, CCL4L1, CCL4L2, CCN4, CCNA2, CCNB2, CCND1, CCNF, CCNL1, CCNT1, CCNT2, CCPG1, CCR2, CCT7, CD151, CD22, CD248, CD2AP, CD40,
CD52, CD59, CD79A, CD84, CD93, CDC123, CDC20, CDC25A, CDC25B, CDC25C, CDC37, CDC37L1, CDC42EP3, CDC45, CDC6, CDCA8, CDH11, CDH13, CDH15, CDH16, CDH2, CDK1, CDK19, CDK2, CDK4,
CDK5R2, CDK5RAP3, CDK7, CDKN1A, CDKN1B, CDKN3, CDR2L, CEBPB, CELSR1, CEMIP2, CENPA, CENPN, CENPQ, CEP135, CFB, CGGBP1, CHAC1, CHAF1B, CHEK2, CHERP, CHM, CHML, CHMP1B, CHMP6, CHPT1,
CHRD, CHST8, CIAO3, CIAPIN1, CIDEA, CIRBP, CIRSR, CIT, CKAP2, CKAP4, CKAP5, CKB, CKS2, CLASP2, CLCN6, CLEC2D, CLIC4, CLN8, CLP1, CLSTN1, CLTA, CLTB, CLTC, CNDP2, CNIH1,
CNOT7, CNP, CNTN1, CNTN2, COA3, COASY, COG2, COG4, COL16A1, COL8A1, COL9A2, COMMD10, COMMD4, COPB2, COPE, COPG1, COPS6, COPS7A, COPZ2, CORO1A, CORO2A, CORT, COTL1, COX10, COX16,
COX17, COX7A2, COX7A2P2, COX7B, COX7C, COX8A, COXFA4, CPE, CPLANE1, CPNE1, CPNE3, CPNE7, CPT1A, CPTP, CRABP2, CREB3L2, CREG1, CRELD2, CREM, CRIM1, CRK, CRMP1, CROCC, CRY2, CRYL1,
CRYZ, CSE1L, CSF1, CSF2RB, CSK, CSPP1, CSRNP2, CSRP1, CTDSPL, CTNNAL1, CTNNBIP1, CTNND1, CTNS, CTPS1, CTSD, CTSL, CTSS, CTSV, CUEDC1, CUEDC2, CUL7, CXADR, CXCL9, CXCR3, CXCR4,
CYB5R3, CYBRD1, CYCS, CYP2D6, CYP2D7, CYP51A1, CYREN, CYRIB, CYTH1, CYTH2, DAB2, DAG1, DAPP1, DARS2, DCAF11, DCK, DCLK2, DCTD, DCTN1, DCX, DDHD2, DDX11, DDX11L8, DDX12P, DDX23,
DDX3X, DDX42, DDX50, DECR1, DEK, DENND1A, DENND1B, DENND6B, DENR, DEPDC5, DET1, DFFA, DFFB, DGAT1, DGCR2, DGKA, DHRS7B, DHX34, DHX57, DIPK1A, DIRAS2, DIXDC1, DLD, DLG1, DLGAP5,
DLK1, DLX5, DMAC2, DNAJA3, DNAJB1, DNAJB5, DNAJB9, DNAJC11, DNAJC17, DNAJC24, DNAJC28, DNAJC8, DNASE1, DNM1, DNM1L, DNMT1, DNMT3A, DOC2A, DOHH, DOLK, DOP1B, DPF2, DPH2, DPM3, DPYSL2,
DRAM1, DRAP1, DRC11, DSG2, DTL, DTNB, DTX3, DUSP11, DUSP3, DUT, DVL2, DVL3, DYNC2I1, DYNC2LI1, DYNLT1, DYNLT3, E2F1, E2F4, E2F8, E4F1, EBI3, EBNA1BP2, EBP, ECD, ECE1,
ECH1, ECPAS, EDN3, EDNRA, EED, EEF1A2, EEF1B2, EEF1D, EFCAB11, EFCAB14, EGR2, EIF1, EIF2AK1, EIF2D, EIF2S2, EIF3B, EIF4B, EIF4EBP1, EIF4ENIF1, EIF5, EIPR1, ELAVL1, ELOVL6, ELP5, EMC7,
EMC8, EML2, EML4, EMP2, ENOPH1, ENTPD4, ENTREP2, ENTREP3, EOLA1, EOLA2, EPAS1, EPB41L2, EPHA5, EPHB3, EPN2, EPN3, EPRS1, ERBB4, ERCC1, ERCC2, ERCC5, ERCC8, ERG28, ERGIC3, ERN1,
ERO1A, ERO1B, ETFB, ETFDH, ETV6, EXOC5, EXOSC8, EXOSC9, EXT1, EXTL1, EYA3, EZH2, FAAH, FABP5, FABP5P3, FADS2, FAM110B, FAM13A, FAM162A, FAM163A, FAM20B, FAM216A, FAM3C, FANCA, FAT1,
FBXO21, FBXO42, FBXO5, FBXO7, FCER1G, FCGR2A, FCGR2B, FCGR2C, FCHSD2, FDFT1, FDXR, FEN1, FEZF2, FGD6, FGF5, FGF9, FGL2, FHL1, FHL2, FIS1, FKBP3, FKBP4, FKBP5, FKBPL, FLT1,
FMOD, FN1, FOLR2, FOLR3, FOSB, FOSL1, FOXA1, FOXD2, FOXE1, FOXI1, FOXJ2, FOXM1, FOXO4, FPR2, FPR3, FRG1, FRS2, FRY, FUT1, FXN, FXYD6, FXYD6P3, FZD1, FZD9, G3BP1,
GAA, GABARAPL1, GABARAPL3, GABBR1, GABPB1, GABRA2, GAD2, GADD45A, GADD45B, GAK, GAL3ST4, GALC, GALE, GALNT7, GAMT, GART, GAS6, GATAD2A, GATD3, GBP1, GBP2, GBP3, GCFC2, GCH1, GCNT1,
GDAP2, GDF15, GDI1, GDI2, GEMIN4, GET1, GFPT1, GFUS, GGT5, GINS2, GINS4, GJA1, GJA5, GJB3, GLB1, GLCE, GLOD4, GLUL, GMDS, GMFB, GNA11, GNAI2, GNAS, GNB5, GNG12,
GNPDA1, GOLGA3, GOLGA7, GOLT1B, GOT1, GPALPP1, GPATCH2L, GPI, GPR19, GPRIN2, GRB7, GRIA4, GRN, GSTZ1, GTF2A2, GTF2F1, GTPBP1, GTPBP8, GTSE1, H2AC4, H2AC8, H2AJ, H2BC11, H2BC5, H3-3A,
H3-5, HACD3, HACL2, HADH, HAT1, HAUS4, HBP1, HCN2, HDAC1, HDAC2, HDAC5, HEATR3, HES2, HHEX, HIC1, HIF3A, HIGD2A, HIGD2B, HINFP, HIPK1, HIRA, HJURP, HK1, HLA-DOB, HMG20B,
HMGCL, HMGCR, HMGCS1, HMMR, HMOX1, HNRNPA0, HNRNPA1, HNRNPA1L2, HNRNPA1L3, HNRNPF, HOOK2, HOXA2, HOXA5, HOXB3, HOXB5, HP, HPCA, HPR, HPRT1, HPS4, HPSE, HS2ST1, HSD17B10, HSD17B8, HSF1,
HSF2, HSP90AA1, HSP90AA4P, HSPA13, HSPA14, HSPA4, HSPA8, HSPB1, HSPB8, HSPD1, HTATIP2, HTATSF1, HYAL3, HYI, IARS2, ICAM5, ICMT, IDH3A, IDUA, IER5, IFNAR1, IFRD2, IGF1, IGF2R, IGFBP3,
IL10RA, IL12RB2, IL13RA1, IL36R, IL4R, ILK, ILRUN, IMPDH1, IMPDH2, ING4, INPP1, INSIG1, INTS15, INVS, IPO13, IPO5, IPO7, IQCK, IQGAP2, IRF6, IST1, ITFG1, ITGAE, ITGB1, ITGB1BP1,
ITGB1BP2, ITGB5, ITPR3, IVD, JADE2, JAG1, JAK2, JCAD, JMJD4, JMJD6, JPT1, KALRN, KANK3, KARS1, KAT2A, KATNIP, KAZN, KBTBD4, KCNB1, KCND1, KCNIP2, KCNJ3, KCNK3, KCNMB4, KCNN3,
KCNV1, KCTD13, KCTD17, KCTD20, KCTD3, KCTD5, KCTD9, KDELR2, KDM1A, KDM2A, KDM3A, KDM5C, KDM6A, KEAP1, KHDC4, KHDRBS3, KHK, KIAA0232, KIF11, KIF13B, KIF18B, KIF20A, KIF21B, KIF23, KIF2C,
KIF4A, KIF4B, KIFBP, KIFC1, KITLG, KLF11, KLF13, KLF7, KLHDC2, KLHL23, KLK12, KLRB1, KLRG1, KMO, KNOP1, KPNA2, KPNA6, KRCC1, KRT23, KRT6A, KRT6B, KRT6C, KRT8, KTN1, L1CAM,
LAG3, LAMB2, LARS2, LBR, LCK, LDHB, LDLR, LGALS4, LHCGR, LIG1, LILRA1, LILRA2, LILRA3, LILRA4, LILRA6, LILRB1, LILRB2, LILRB5, LIMA1, LIN7C, LIPA, LLGL1, LMAN1, LMNB1, LMNB2,
LMO3, LOX, LOXL2, LPAR6, LPCAT4, LPGAT1, LPP, LRBA, LRCH3, LRIG2, LRP1, LRP10, LRP2BP, LRP8, LRPAP1, LRRC14, LRRC40, LRRC41, LRRC59, LSM3, LSM4, LSM5, LSM6, LY96, LYPLA1,
LYPLA2, LYVE1, LZTS1, LZTS3, MACF1, MAD2L1, MAGEL2, MAK16, MAN2A1, MAN2B1, MANBA, MAOA, MAP1B, MAP1S, MAP2K1, MAP2K3, MAP2K5, MAP3K3, MAP3K7, MAP3K7CL, MAP4K4, MAP7D1, MAPK1, MAPK1IP1L, MAPK3,
MAPKAPK2, MAPKBP1, MAPRE3, MARK1, MARK2, MAST2, MAT2A, MAX, MAZ, MBNL1, MBOAT7, MBTPS1, MC4R, MCAM, MCF2, MCM2, MCM3, MCM5, MCM9, MCOLN3, MCRS1, MCTS1, MCUB, ME1, ME2,
MED12, MED13L, MED25, MED6, MED9, MEF2D, MEGF6, MEIS1, MEIS2, MEST, METAP1, METTL1, MFAP3L, MFN2, MGAT1, MGLL, MICAL1, MICAL3, MICALL2, MID2, MIER2, MIF, MILR1, MINDY1, MIS18A,
MKI67, MKNK1, MLEC, MLF2, MLH3, MLLT11, MMP15, MMP2, MMP28, MNAT1, MORF4L1, MOSPD1, MOSPD2, MPDZ, MPHOSPH10, MPHOSPH6, MPST, MPZL1, MRPL12, MRPL18, MRPL19, MRPL35, MRPL49, MRPS16, MRPS2,
MRPS30, MRPS33, MRPS35, MRPS7, MSH2, MSH6, MSMO1, MT1X, MT2A, MTFR1, MTHFD1, MTHFD2, MTIF2, MTOR, MTRR, MUS81, MVP, MX1, MX2, MXI1, MYBL2, MYBPH, MYCBP, N4BP2L2, N4BP3,
NAAA, NACAD, NAE1, NAGLU, NAIP, NAT10, NAXD, NBAS, NCAN, NCAPD2, NCAPH2, NCDN, NCLN, NCOA3, NCOR2, NCR3, NDNF, NDUFA1, NDUFA9, NDUFB1, NDUFB3, NDUFB6, NDUFS2, NDUFS8, NDUFV1,
NECAB3, NEDD9, NEK11, NELFE, NEMP1, NENF, NEO1, NET1, NETO2, NEU3, NF2, NFE2L2, NFIL3, NHERF1, NIPA2, NIPSNAP1, NIT1, NKIRAS2, NKTR, NLE1, NLRP1, NLRP2, NLRP7, NME4, NME7,
NNMT, NOL8, NOLC1, NOP56, NPC2, NPEPL1, NPM3, NPTN, NPTX2, NR1H3, NR2F6, NR5A2, NRCAM, NRDC, NRF1, NRIP1, NRXN3, NSD3, NSG1, NT5DC2, NT5M, NTAN1, NTAQ1, NTF3, NUCB2,
NUCKS1, NUDCD3, NUDT1, NUDT2, NUP153, NUP188, NUP50, NUP62, NUP85, NUP88, NUP93, NUP98, NUSAP1, NVL, NXPH3, OGDHL, OGN, OIP5, OLIG2, OMG, OPCML, OPLAH, ORC6, ORMDL2, OSBPL10,
OSGEPL1, OSGIN1, OSTF1, OTUB2, OVOL1, OXA1L, OXSM, OXSR1, P2RX1, P2RY14, P3H2, P4HA2, PACS2, PAF1, PAICS, PAK3, PAK4, PAPOLG, PAPSS1, PAPSS2, PARD6A, PARP1, PARP2, PARP3, PARP8,
PBK, PBX3, PCBD1, PCCB, PCGF2, PCK2, PCLAF, PCM1, PCMT1, PCNA, PCNP, PCSK1N, PCSK2, PDE1B, PDE1C, PDE2A, PDE4A, PDE5A, PDE6B, PDGFA, PDGFRA, PDIA4, PDK3, PDPN, PDPR,
PDS5B, PEG10, PER1, PEX19, PFAS, PFKL, PFN1, PGAM1, PGAM4, PGAP2, PGBD5, PGM1, PGM3, PGRMC1, PHB1, PHGDH, PHKB, PHLDA2, PHYH, PI4K2A, PI4KB, PIAS2, PIGB, PIGK, PIK3C2A,
PIK3C3, PIK3CA, PIK3R3, PIK3R5, PILRB, PIN1, PIP4K2B, PIP5K1A, PIP5K1C, PKD2, PKIG, PLA1A, PLA2G15, PLA2G4A, PLAU, PLCB2, PLCXD1, PLEK, PLEKHA5, PLEKHA6, PLEKHG6, PLEKHH3, PLEKHJ1, PLEKHM1, PLIN2,
PLK1, PLK4, PLOD3, PLPBP, PLSCR1, PLTP, PLVAP, PLXNB3, PLXNC1, PMAIP1, PMM2, PMPCB, PMS1, PMVK, PNMA8A, PNO1, PNP, POGLUT1, POGLUT2, POLB, POLD1, POLE2, POLR1D, POLR2I, POLR2K,
POLR2L, POM121, POM121B, POM121C, POP4, POPDC2, POPDC3, PPFIBP1, PPIE, PPIP5K1, PPME1, PPP1R12A, PPP1R17, PPP1R1A, PPP1R2, PPP1R2B, PPP1R2P1, PPP1R37, PPP1R3A, PPP1R8, PPP2CB, PPP2R3A, PPP2R3B, PPP2R3C, PPP2R5A,
PPP2R5B, PPP2R5E, PRAF2, PRC1, PRCP, PRDX1, PRDX3, PRDX6, PREP, PRIM2, PRKACA, PRKAG1, PRKAR2A, PRKCG, PRKCSH, PRKDC, PRMT5, PRNP, PROS1, PRPF4, PRPS2, PRPSAP1, PRPSAP2, PRR7, PRSS16,
PRSS23, PRUNE2, PSEN2, PSIP1, PSMA7, PSMB10, PSMB8, PSMC1, PSMD10, PSMD11, PSMD2, PSMD4, PSMD9, PSME1, PSME2, PSME3, PSME3IP1, PSMG1, PSMG2, PSRC1, PTBP1, PTBP2, PTCD1, PTCD3, PTCH1,
PTGER4, PTGES3, PTGS1, PTMA, PTP4A2, PTP4A3, PTPN1, PTPN12, PTPN18, PTPN9, PTPRCAP, PTPRF, PTPRK, PTTG1, PTTG2, PTTG3P, PUF60, PUM2, PUS7L, PWP1, PXMP2, PXN, PYCR1, PYGL, QTGAL,
QTRT1, R3HCC1L, R3HDM1, RAB11FIP5, RAB3GAP1, RAB4A, RAB5IF, RAB6A, RAB6C, RAB6D, RAC1, RAD9A, RAE1, RAI14, RALYL, RAMP2, RAN, RAP1GAP, RAP2C, RARRES2, RB1, RB1CC1, RBFOX1, RBM10, RBM15B,
RBM26, RBM3, RBM34, RBM42, RCAN2, RCBTB2, REC8, RECQL4, REEP5, REL, RENBP, REPIN1, RER1, RETREG3, RFC2, RFK, RFPL1, RFPL2, RFPL3, RFPL4A, RFPL4AL1, RFTN1, RFX5, RGCC, RGS17,
RHBDL1, RHEB, RHOA, RHOT2, RIMS2, RIN3, RIPK4, RITA1, RNASEH1, RNASEH2A, RND3, RNF114, RNF121, RNF19A, RNF19B, RNF34, RNF4, RNMT, RNPS1, RPA1, RPIA, RPL15, RPL30, RPL31, RPL32,
RPL36, RPL37A, RPL37AP8, RPL5, RPLP2, RPN1, RPS12, RPS13, RPS15A, RPS25, RPS27A, RPS27L, RPS3A, RPS4X, RRAGB, RRAGD, RRAS, RRM1, RRM2, RRP1B, RSAD1, RSF1, RTN2, RUVBL1, RUVBL2,
RXYLT1, S100A13, S100A4, S100A6, SAC3D1, SACM1L, SAXO6, SCAF8, SCAND1, SCARB1, SCD, SCG5, SCGN, SCN1B, SCN8A, SCP2, SCRN1, SCUBE2, SCYL2, SDC1, SDF4, SDHB, SEC13, SEC24C, SEC61A1,
SEL1L, SEL1L3, SELENBP1, SELENOW, SEMA3A, SERINC5, SERPINB13, SERPINB7, SERPINF1, SERPINI1, SERTAD3, SETDB1, SF3A1, SF3B3, SF3B5, SFMBT1, SFN, SGCA, SGCB, SH2D1A, SH3BGR, SH3BP2, SHB, SHFL, SHOX2,
SHTN1, SIGMAR1, SIK3, SIRT2, SKIC3, SKP1, SKP2, SLC11A2, SLC12A9, SLC15A1, SLC15A3, SLC19A1, SLC1A5, SLC25A10, SLC25A13, SLC25A22, SLC25A28, SLC25A46, SLC25A5, SLC27A5, SLC2A6, SLC2A8, SLC35B1, SLC35F6, SLC36A1,
SLC37A4, SLC38A1, SLC3A2, SLC44A1, SLC49A3, SLC4A3, SLC5A1, SLC5A6, SLC6A9, SLC7A1, SLC7A4, SLC7A5, SLC8A1, SLC9D1, SLCO3A1, SLIRP, SLIT1, SMAD4, SMARCA4, SMARCC1, SMARCD2, SMARCE1, SMC3, SMC4, SMNDC1,
SMOX, SMS, SNAI2, SNCAIP, SNRK, SNRNP200, SNRNP25, SNRPA1, SNRPB, SNRPC, SNRPD1, SNRPF, SNX4, SNX6, SORBS3, SOX13, SOX18, SOX3, SOX4, SOX5, SP4, SPAG5, SPAG6, SPCS3, SPDEF,
SPDL1, SPHK2, SPINT1, SPON2, SPR, SPRED2, SPRY2, SPSB1, SPTBN4, SPTLC2, SQSTM1, SREK1, SRGAP3, SRI, SRPK2, SRPRB, SRSF3, SRSF7, SSBP1, SSR1, SSRP1, SSX1, SSX2, SSX2B, SSX3,
SSX4, SSX4B, SSX5, SSX6P, SSX7, SSX8P, SSX9P, ST8SIA4, STAG3, STAM2, STAMBP, STAP1, STARD7, STIM1, STK25, STMN1, STMN4, STOML2, STUB1, STX4, SUCLG2, SUGCT, SUGP1, SUMO3, SUPT16H,
SUPV3L1, SUSD4, SUSD5, SUV39H1, SUZ12, SV2B, SYNCRIP, SYNE1, SYNGR1, SYNGR2, SYP, SYPL1, SYT5, SZRD1, TACC3, TAF1A, TAF5, TAF9, TAPBPL, TARDBP, TAS2R16, TATDN2, TBC1D16, TBC1D4, TBC1D9B,
TBP, TBX6, TCEA2, TCERG1, TCF7, TCF7L1, TCN2, TCP11L1, TDG, TDP2, TEFM, TEK, TENT4A, TEP1, TERF2IP, TESK1, TEX10, TEX14, TFAP2A, TFDP1, TFDP3, TFIP11, TFPI2, TGFBRAP1, THAP11,
THRA, THTPA, TIA1, TIAL1, TIMELESS, TIMM17B, TIMM44, TIMM9, TIMP1, TIPARP, TIPIN, TJAP1, TJP3, TK1, TLCD3A, TLE1, TLK2, TLN1, TM9SF2, TMCO1, TMED10, TMED3, TMEM106C, TMEM109, TMEM14A,
TMEM151B, TMEM158, TMEM160, TMEM176B, TMEM185B, TMEM208, TMEM223, TMEM35A, TMEM38B, TMEM39A, TMEM50A, TMEM53, TMEM97, TMSB10, TMX1, TNFRSF17, TNFRSF21, TNFSF12, TNFSF12-TNFSF13, TNIP1, TNMD, TNNT1, TNS3, TNXA, TNXB,
TOMM34, TOMM70, TOP2A, TOPBP1, TOR1A, TP53, TP53BP1, TP53BP2, TPGS2, TPI1, TPM1, TPM4, TPPP, TPSAB1, TPSB2, TPX2, TRAF1, TRAF2, TRAF3IP2, TRAF3IP3, TRAK2, TRAM1, TRANK1, TRAP1, TRAPPC13,
TRAPPC14, TRAPPC3, TRIB1, TRIB3, TRIM13, TRIM2, TRIM23, TRIM28, TRIM32, TRIP11, TRIP13, TRIP4, TRMT1L, TRMT2A, TRNAU1AP, TRO, TROAP, TRPM1, TRPV4, TSC2, TSC22D2, TSC22D3, TSHZ2, TSKU, TSNAX,
TSNAXIP1, TSPAN3, TSPAN31, TSPAN4, TSPAN6, TSR2, TTC23, TTC33, TTI1, TTK, TTLL3, TUBA1A, TUBB2B, TUBB6, TUBG1, TUSC2, TWF2, TXLNA, TXNDC15, TXNDC9, TXNRD1, TYMP, TYMS, U2SURP, UAP1,
UBAP1, UBE2A, UBE2C, UBE2D3, UBE2L6, UBE2N, UBE2NL, UBE2S, UBE3B, UBE3C, UBL3, UBP1, UBXN2B, UBXN4, UCHL5, UGCG, UGDH, UGGT1, UNC13B, UNG, UQCR10, UQCRB, URM1, USP1, USP12,
USP2, USP21, USP22, USP27X, USP48, USP6NL, USP7, UTP25, VAMP5, VAMP7, VAPB, VARS1, VAT1, VDAC1, VEGFA, VEZF1, VGLL4, VIM, VPS26A, VPS52, VPS54, VPS9D1, VWA8, WAC, WASHC4,
WASHC5, WDR1, WDR11, WDR26, WDR3, WDR43, WDR44, WDR45, WDR59, WDTC1, WHRN, WIPF2, WNK1, WNT5B, WWC2, XBP1, XPNPEP3, YBX3, YIPF2, YIPF3, YIPF5, YJU2B, YKT6, YME1L1, YPEL5,
YTHDF2, ZBTB10, ZBTB3, ZBTB38, ZC3H11A, ZC3H11B, ZC3H12A, ZC3H13, ZC3H3, ZCWPW1, ZDHHC14, ZDHHC6, ZFHX3, ZFP36, ZFP36L1, ZFPM2, ZKSCAN8, ZMAT5, ZMIZ2, ZMPSTE24, ZMYM2, ZNF112, ZNF12, ZNF148, ZNF207,
ZNF219, ZNF22, ZNF250, ZNF354A, ZNF395, ZNF423, ZNF451, ZNF580, ZNF593, ZNF7, ZNF804A, ZNF821, ZNHIT3, ZWINT
